phenol-containing compound metabolic process
Homo sapiens, Harmonizome dataset GO Biological Process Annotations 2015

The chemical reactions and pathways involving a phenol, any compound containing one or more hydroxyl groups directly attached to an aromatic carbon ring. (Gene Ontology, GO_0018958)

Link: http://amigo.geneontology.org/amigo/term/GO:0018958
Set type: biological process

Genes (78):
AGTR2, AOC2, ASIP, ATP2B2, ATP7A, BCL2, BTBD9, CITED1, COMT, CPQ, CRYM, CTNS, CYP11A1, CYP17A1, DAO, DBH, DCT, DDC, DDT, DIO1, DIO2, DIO3, DRD1, DRD2, DRD3,
DRD4, DUOX1, DUOX2, EPAS1, FOXE1, GATA3, GCH1, GCNT4, GPR37, GRIN2A, HDC, HPRT1, HTR1A, INSM1, IYD, LRTOMT, LY6E, MAOA, MAOB, MC1R, MED1, MTPN, MYO5A, NPR1, NR4A2,
OCA2, PAH, PDE1B, PMEL, PNMT, PRKN, RNF180, RNLS, SLC45A2, SLC5A5, SLC6A3, SNCA, SNCAIP, SNCB, SPR, STAR, SULT1A1, SULT1A2, SULT1B1, TG, TGFB2, TH, TPH1, TPH2, TPO,
TRPC1, TYR, TYRP1
